microRNA set: GO0043198 dendritic shaft
Species: Mus musculus
Database: miEAA, miRWalk GO mature

microRNAs (23):
mmu-miR-149-5p, mmu-miR-124-3p, mmu-miR-34b-5p, mmu-miR-223-3p, mmu-miR-758-3p, mmu-miR-7b-5p, mmu-miR-200a-3p, mmu-miR-324-3p, mmu-let-7b-5p, mmu-miR-30e-5p, mmu-miR-297a-5p, mmu-miR-26a-5p, mmu-miR-181a-5p, mmu-miR-301b-3p, mmu-miR-425-5p, mmu-miR-15a-5p, mmu-miR-136-5p, mmu-miR-9-5p, mmu-miR-340-5p, mmu-miR-17-5p, mmu-miR-362-5p, mmu-miR-24-3p, mmu-miR-30a-3p
